# ZNF865 (zinc finger protein 865)

Organism: Homo sapiens
Source: ChEA3 tissue library, upper GI
Content: genes co-expressed with the factor in samples of this tissue

Co-expressed genes (300):
XK, SLC35G6, OPN5, NAA11, CEACAMP3, OR4K11P, TPTE2P3, RPL17P19, RP11-249L12.1, TSNARE1, ENTPD8, SHC1P2, SLC38A5, AP1B1P1, RP3-476K8.4, GALNT18, NPM1P36, ZSCAN23, DEFB124, RP11-959F10.5, RPL23AP8, GPX1P1, RBBP8, GPX1, RP1-223H12.5,
IL3, HAGH, RP11-96L14.7, GALNT9, NFE2, DUSP8P5, NTRK1, STXBP6, RGP1, FAM217B, HOXD10, BHLHE22, SNCA, FEZ2, HBD, BCORP1, YBX1P1, SGSM3, RWDD4P2, TAL1, PPP1R42, TPTE2P2, ALDH1L1, UBTFL11, ZEB1,
STAU1, NHSL1, CH17-258A22.4, SLC22A5, RP11-386I23.1, TBC1D8, CASTOR3P, GRWD1, HAUS3, GHR, GJD4, SCAMP2, HMOX2, GPS2P2, C1GALT1P1, ZBTB47, USP39, NOX1, BNIP3L, LARP4B, STARD8, LTO1P1, ABHD17A, TMEM268, MYO1H,
MIMS2, RP11-119H12.1, STRADB, NLRC3, EEF1AKMT1, PRORY, RPSAP37, XYLB, RP11-352E6.2, RPL7P47, MOGS, STXBP3, RP5-1120P11.4, RP11-67P15.1, SHISA2, ACAD11, GON7, GLB1L2, VENTX, PATZ1, AK4, FAM50A, CHST3, RCVRN, IL11,
RP11-62E14.2, LONRF3, GUK1, MAP3K6, BHLHE41, RAB9B, TNRC18, ZNF618, NCAM2, ANKS3, PDZD8, RP11-591L14.1, AP001052.1, HADHB, ADK, CLTRN, SMIM19, SPACA3, LRRC32, AIFM3, BCL2L2-PABPN1, ITPKA, RP11-235E17.2, CLEC4E, PLXNB3,
CABCOCO1, RP11-484L7.2, AP4E1, RGS10, TCAF1P1, AC144530.1, RP11-1035H13.3, WFS1, ZNF222, TLNRD1, WDR45, DNAAF11, PRR5-ARHGAP8, FRMD4B, NRIP3, HNRNPUL2-BSCL2, ARPIN-AP3S2, RABL6, KCNG3, PCDHGA5, CTD-2192J16.17, RP11-443P15.2, MRPS27, ECSIT, RAB23,
POLR3E, LEFTY1, LY6G6C, INPP5J, DGKZ, DSTN, FAAH, PKD1P1, RP13-198D9.4, RETREG2, TOR4A, MSX2, BPGM, PLCB3, ANAPC7, FAM78A, EDEM3, AP5B1, MYO1C, CHRAC1, PNLIPRP1, CARM1LP, BMS1P17, RAB11FIP3, DNASE1L1,
EXOC6B, RUNX2, PCNX1, SMCR8, AKAP1, SNRNP70, ELOC, SLC33A2, ABR, BAIAP2L2, ITM2C, DIP2B, MS4A4E, MBOAT7, DTX2P1, CAPN15, TUBB8, CRYZ, RP11-757C15.4, TMEM141, PSORS1C1, PIP5K1C, GYPB, L1CAM, ATAD2B,
MICAL3, ARHGEF16, PAFAH1B1, MESP2, LTAP1, DPY19L1P2, PNPLA1, H3-4, LMLN, MED15P9, DGKQ, C17orf100, ZNF577, SCRIB, MYH14, SEPTIN9, TNFRSF10C, LMTK2, IRS1, GULOP, NAB2, TPI1P1, ZNF502, TRMT2B, REPS2,
CTD-3092A11.3, AC092384.1, AC129492.1, TLE5, MOGAT1, DISP2, AC105339.1, FAM168B, RNPEPL1, RP11-172C16.5, H2AZP6, PIP4P2, HYAL2, DPP7, RP11-141C7.3, GYPC, CTD-3222D19.2, PCK1, TMEM238, PTPN23, AC073069.2, RP11-343B22.2, RP11-328P23.3, AC017028.1, RP11-62C3.10,
ANTKMT, SOWAHA, HNRNPAB, NQO1, DNAJC19P1, HOXA11, RP11-820I16.2, AGGF1P6, SLC32A1, CEP170B, CHCHD4P4, MUC2, FKBP8, ZNF737, GAS6, RPUSD2, AC104073.1, RP11-77K12.1, SNPH, CHORDC2P, PODXL2, PABPC1P7, FAN1, RP11-1281K21.1, BCRP8,
PITPNA, ZYX, TMEM184B, RP11-148O7.2, CHAT, RP11-241F15.7, CUBN, SDHDP2, RP11-7G12.2, ALG1L8P, DUSP8P2, GPT, GOLGA5, CTB-25J19.1, RP5-998G20.1, GRIN1, RP11-382N13.3, PROB1, HMGN5, RP11-241M13.2, LETM1P2, MYO9B, AC096649.1, AC108925.1, PABPC1P8
